# 2-oxoglutarate-dependent tRNA 5-methylcytidine formyltransferase activity

Organism: Rattus norvegicus
Source: Gene Ontology annotations
Aspect: molecular function
Evidence codes: IEA electronic annotation; ISO sequence orthology

Catalysis of the reaction: 5-methylcytidine(34) in mitochondrial tRNA(Met) + 2 2-oxoglutarate + 2 O2 = 5-formylcytidine(34) in mitochondrial tRNA(Met) + 2 succinate + 2 CO2 + H2O.

Genes annotated directly (1):
- Alkbh1 (alkB homolog 1, histone H2A dioxygenase): enables, IEA; ISO

Identifier: GO:0160290
Parent terms: is a 2-oxoglutarate-dependent dioxygenase activity; is a catalytic activity, acting on a tRNA
